# UDP-D-xylose:beta-D-glucoside alpha-1,3-D-xylosyltransferase activity

Organism: Bos taurus
Source: Gene Ontology annotations
Aspect: molecular function
Evidence codes: IEA electronic annotation

Catalyzes the reaction: UDP-alpha-D-xylose + [protein with EGF-like domain]-3-O-(beta-D-glucosyl)-L-serine = UDP + [protein with EGF-like domain]-3-O-(alpha-D-xylosyl-(1->3)-beta-D-glucosyl)-L-serine.

Genes annotated directly (2):
- GXYLT1 (glucoside xylosyltransferase 1): enables, IEA
- GXYLT2 (glucoside xylosyltransferase 2): enables, IEA

Identifier: GO:0140563
Parent terms: is a UDP-xylosyltransferase activity
